Organism: Homo sapiens
Source: miEAA, miRTarBase mature

microRNAs (128):
hsa-miR-103a-3p, hsa-miR-1285-3p, hsa-miR-1294, hsa-miR-1321, hsa-miR-134-3p, hsa-miR-135b-3p, hsa-miR-139-5p, hsa-miR-141-3p, hsa-miR-15a-5p, hsa-miR-15b-5p, hsa-miR-16-5p, hsa-miR-183-5p, hsa-miR-186-5p, hsa-miR-1911-5p, hsa-miR-192-5p, hsa-miR-194-3p, hsa-miR-195-5p, hsa-miR-200a-3p, hsa-miR-2053, hsa-miR-20b-3p, hsa-miR-25-3p, hsa-miR-297, hsa-miR-29a-3p, hsa-miR-29b-3p, hsa-miR-29c-3p,
hsa-miR-302a-3p, hsa-miR-302b-3p, hsa-miR-302c-3p, hsa-miR-302d-3p, hsa-miR-302e, hsa-miR-3117-5p, hsa-miR-3124-3p, hsa-miR-3137, hsa-miR-3162-5p, hsa-miR-3174, hsa-miR-3187-5p, hsa-miR-32-5p, hsa-miR-3616-5p, hsa-miR-363-3p, hsa-miR-367-3p, hsa-miR-3682-5p, hsa-miR-372-3p, hsa-miR-373-3p, hsa-miR-377-5p, hsa-miR-378a-5p, hsa-miR-383-3p, hsa-miR-3911, hsa-miR-3924, hsa-miR-409-5p, hsa-miR-423-5p,
hsa-miR-424-5p, hsa-miR-425-5p, hsa-miR-4253, hsa-miR-4268, hsa-miR-4307, hsa-miR-4316, hsa-miR-4424, hsa-miR-4503, hsa-miR-455-5p, hsa-miR-4637, hsa-miR-4653-3p, hsa-miR-4688, hsa-miR-4696, hsa-miR-4699-3p, hsa-miR-4719, hsa-miR-4729, hsa-miR-4732-3p, hsa-miR-4739, hsa-miR-4756-5p, hsa-miR-4762-5p, hsa-miR-4774-5p, hsa-miR-4795-5p, hsa-miR-497-5p, hsa-miR-5007-3p, hsa-miR-500a-5p,
hsa-miR-503-5p, hsa-miR-5189-5p, hsa-miR-5193, hsa-miR-519a-3p, hsa-miR-519b-3p, hsa-miR-519c-3p, hsa-miR-520a-3p, hsa-miR-520b-3p, hsa-miR-520c-3p, hsa-miR-520d-3p, hsa-miR-520e-3p, hsa-miR-5586-3p, hsa-miR-561-5p, hsa-miR-567, hsa-miR-569, hsa-miR-5696, hsa-miR-573, hsa-miR-579-3p, hsa-miR-589-3p, hsa-miR-595, hsa-miR-6074, hsa-miR-6081, hsa-miR-6083, hsa-miR-6086, hsa-miR-612,
hsa-miR-619-3p, hsa-miR-6508-5p, hsa-miR-6516-3p, hsa-miR-652-5p, hsa-miR-655-5p, hsa-miR-660-3p, hsa-miR-664a-3p, hsa-miR-664b-3p, hsa-miR-6721-5p, hsa-miR-6730-3p, hsa-miR-6732-3p, hsa-miR-6743-5p, hsa-miR-6746-5p, hsa-miR-6760-5p, hsa-miR-6771-5p, hsa-miR-6792-5p, hsa-miR-6838-5p, hsa-miR-6860, hsa-miR-6862-5p, hsa-miR-6886-3p, hsa-miR-7114-5p, hsa-miR-767-5p, hsa-miR-7847-3p, hsa-miR-7851-3p, hsa-miR-8067,
hsa-miR-92a-3p, hsa-miR-92b-3p, hsa-miR-938

microRNA set: ZBTB34
